GO term: regulation of leukocyte apoptotic process
Species: Mus musculus
Database: Gene Ontology annotations
Description: Any process that modulates the frequency, rate or extent of leukocyte apoptotic process.
Identifier: GO:2000106
Parent terms: is a regulation of apoptotic process
Regulates: regulates leukocyte apoptotic process
Child terms with annotated genes: regulation of mast cell apoptotic process (5); regulation of neutrophil apoptotic process (10); regulation of lymphocyte apoptotic process (80); negative regulation of leukocyte apoptotic process (74); positive regulation of leukocyte apoptotic process (33); regulation of macrophage apoptotic process (9); regulation of dendritic cell apoptotic process (9)
Aspect: biological process
Evidence codes: IEA electronic annotation

Genes annotated directly (1):
- Cd44 (CD44 antigen): involved in, IEA

Further genes annotated to more specific terms (112):
- Ada (adenosine deaminase)
- Adam17 (a disintegrin and metallopeptidase domain 17)
- Adam8 (a disintegrin and metallopeptidase domain 8)
- Anxa1 (annexin A1)
- Arg2 (arginase type II)
- Aurkb (aurora kinase B)
- Axl (AXL receptor tyrosine kinase)
- Bax (BCL2-associated X protein)
- Bbc3 (BCL2 binding component 3)
- Bcl10 (B cell leukemia/lymphoma 10)
- Bcl2a1a (B cell leukemia/lymphoma 2 related protein A1a)
- Birc7 (baculoviral IAP repeat-containing 7)
- Blm (Bloom syndrome, RecQ like helicase)
- Bmp4 (bone morphogenetic protein 4)
- Casp8 (caspase 8)
- Ccl19 (C-C motif chemokine ligand 19)
- Ccl21a (C-C motif chemokine ligand 21 (serine))
- Ccl21b (C-C motif chemokine ligand 21B (leucine))
- Ccl5 (C-C motif chemokine ligand 5)
- Ccr5 (C-C motif chemokine receptor 5)
- Ccr7 (C-C motif chemokine receptor 7)
- Cd24a (CD24a antigen)
- Cd27 (CD27 antigen)
- Cd274 (CD274 antigen)
- Cd3g (CD3 antigen, gamma polypeptide)
- Cd47 (CD47 antigen (Rh-related antigen, integrin-associated signal transducer))
- Cd74 (CD74 antigen (invariant polypeptide of major histocompatibility complex, class II antigen-associated))
- Cdkn2a (cyclin dependent kinase inhibitor 2A)
- Cxcl12 (C-X-C motif chemokine ligand 12)
- Cxcr2 (C-X-C motif chemokine receptor 2)
- Dock8 (dedicator of cytokinesis 8)
- Efna1 (ephrin A1)
- Fadd (Fas associated via death domain)
- Fcer1g (Fc receptor, IgE, high affinity I, gamma polypeptide)
- Fcgr2b (Fc receptor, IgG, low affinity IIb)
- Fcmr (Fc fragment of IgM receptor)
- Fnip1 (folliculin interacting protein 1)
- Foxp1 (forkhead box P1)
- Gas6 (growth arrest specific 6)
- Ghsr (growth hormone secretagogue receptor)
- Gimap8 (GTPase, IMAP family member 8)
- Gpam (glycerol-3-phosphate acyltransferase, mitochondrial)
- Hcar2 (hydroxycarboxylic acid receptor 2)
- Hcls1 (hematopoietic cell specific Lyn substrate 1)
- Hif1a (hypoxia inducible factor 1, alpha subunit)
- Hsh2d (hematopoietic SH2 domain containing)
- Ido1 (indoleamine 2,3-dioxygenase 1)
- Il10 (interleukin 10)
- Il18 (interleukin 18)
- Il2 (interleukin 2)
- Il3 (interleukin 3)
- Il7r (interleukin 7 receptor)
- Irs2 (insulin receptor substrate 2)
- Itpkb (inositol 1,4,5-trisphosphate 3-kinase B)
- Jak3 (Janus kinase 3)
- Kitl (kit ligand)
- Lgals3 (lectin, galactose binding, soluble 3)
- Lyn (Lyn proto-oncogene, Src family tyrosine kinase)
- Mef2c (myocyte enhancer factor 2C)
- Mertk (MER proto-oncogene tyrosine kinase)
- Mif (macrophage migration inhibitory factor (glycosylation-inhibiting factor))
- Mir106a (microRNA 106a)
- Mir106b (microRNA 106b)
- Mir18b (microRNA 18b)
- Mir19b-1 (microRNA 19b-1)
- Mir19b-2 (microRNA 19b-2)
- Mir20b (microRNA 20b)
- Mir363 (microRNA 363)
- Mir92-1 (microRNA 92-1)
- Mir92-2 (microRNA 92-2)
- Mir93 (microRNA 93)
- Myc (Myc proto-oncogene, bHLH transcription factor)
- Nfkbid (nuclear factor of kappa light polypeptide gene enhancer in B cells inhibitor, delta)
- Noc2l (NOC2 like nucleolar associated transcriptional repressor)
- Nod2 (nucleotide-binding oligomerization domain containing 2)
- Nr4a3 (nuclear receptor subfamily 4, group A, member 3)
- Ormdl3 (ORM1-like 3 (S. cerevisiae))
- P2rx7 (purinergic receptor P2X, ligand-gated ion channel, 7)
- Pdcd7 (programmed cell death 7)
- Perp (PERP, TP53 apoptosis effector)
- Pik3cb (phosphatidylinositol-4,5-bisphosphate 3-kinase catalytic subunit beta)
- Pik3cd (phosphatidylinositol-4,5-bisphosphate 3-kinase catalytic subunit delta)
- Pip (prolactin induced protein)
- Pnp (purine-nucleoside phosphorylase)
- Prelid1 (PRELI domain containing 1)
- Prkcq (protein kinase C, theta)
- Prkd2 (protein kinase D2)
- Ptcra (pre T cell antigen receptor alpha)
- Pten (phosphatase and tensin homolog)
- Rag1 (recombination activating 1)
- Rapgef2 (Rap guanine nucleotide exchange factor (GEF) 2)
- Ripk3 (receptor-interacting serine-threonine kinase 3)
- Rorc (RAR-related orphan receptor gamma)
- Selenos (selenoprotein S)
- Serpinb9 (serine (or cysteine) peptidase inhibitor, clade B, member 9)
- Siglec1 (sialic acid binding Ig-like lectin 1, sialoadhesin)
- Sirt1 (sirtuin 1)
- Slc39a10 (solute carrier family 39 (zinc transporter), member 10)
- Slc46a2 (solute carrier family 46, member 2)
- Slc7a11 (solute carrier family 7 (cationic amino acid transporter, y+ system), member 11)
- St3gal1 (ST3 beta-galactoside alpha-2,3-sialyltransferase 1)
- St6gal1 (beta galactoside alpha 2,6 sialyltransferase 1)
- Stat5a (signal transducer and activator of transcription 5A)
- Sval2 (seminal vesicle antigen-like 2)
- Tgfb2 (transforming growth factor, beta 2)
- Tnfrsf4 (tumor necrosis factor receptor superfamily, member 4)
- Tnfsf4 (tumor necrosis factor (ligand) superfamily, member 4)
- Trp53 (transformation related protein 53)
- Tsc22d3 (TSC22 domain family, member 3)
- Vhl (von Hippel-Lindau tumor suppressor)
- Wnt5a (WNT family member 5A)
- Zc3h8 (zinc finger CCCH type containing 8)
